GO term: methylmalonyl-CoA epimerase activity
Species: Aspergillus nidulans FGSC A4
Database: Gene Ontology annotations
Description: Catalysis of the reaction: (R)-methylmalonyl-CoA = (S)-methylmalonyl-CoA.
Identifier: GO:0004493
Parent terms: is a racemase and epimerase activity
Aspect: molecular function
Evidence codes: IBA biological aspect of ancestor

Genes annotated directly (1):
- ANIA_10883 (uncharacterized protein): enables, IBA
